Gene list: HIPK1-AS1
Species: Homo sapiens
Database: Enrichr library lncHUB lncRNA Co-Expression
Set type: genes whose expression correlates most with the named gene across public RNA-seq samples
Resource: https://amp.pharm.mssm.edu/lnchub/

Genes (100):
- AMT (aminomethyltransferase)
- RAB37 (RAB37, member RAS oncogene family)
- C17orf100 (chromosome 17 open reading frame 100)
- ARIH2OS (ARIH2 opposite strand lncRNA)
- NPIPB9 (nuclear pore complex interacting protein family member B9)
- ARMC5 (armadillo repeat containing 5)
- DUSP28 (dual specificity phosphatase 28)
- HEMK1 (HemK methyltransferase 1, mitochondrial release factors N(5)-glutamine)
- ZBTB25 (zinc finger and BTB domain containing 25)
- ATG16L2 (autophagy related 16 like 2)
- SPDYE3 (speedy/RINGO cell cycle regulator family member E3)
- SPDYE9 (speedy/RINGO cell cycle regulator family member E9)
- NICN1 (nicolin 1, tubulin polyglutamylase complex subunit)
- N4BP2L1 (NEDD4 binding protein 2 like 1)
- MYO18A (myosin XVIIIA)
- ALDH5A1 (aldehyde dehydrogenase 5 family member A1)
- IL27 (interleukin 27)
- ARRDC5 (arrestin domain containing 5)
- FAM229A (family with sequence similarity 229 member A)
- SAPCD1 (suppressor APC domain containing 1)
- NPIPB7 (nuclear pore complex interacting protein family member B7)
- NOXRED1 (NADP dependent oxidoreductase domain containing 1)
- LCAT (lecithin-cholesterol acyltransferase)
- NR1I3 (nuclear receptor subfamily 1 group I member 3)
- C3orf62 (chromosome 3 open reading frame 62)
- NUDCD2 (NudC domain containing 2)
- AP4B1 (adaptor related protein complex 4 subunit beta 1)
- NADK2 (NAD kinase 2, mitochondrial)
- STKLD1 (serine/threonine kinase like domain containing 1)
- APOC4 (apolipoprotein C4)
- TZMP1 (transition zone microprotein 1)
- GCSH (glycine cleavage system protein H)
- DLEC1 (DLEC1 cilia and flagella associated protein)
- TEX54 (testis expressed 54)
- IDNK (IDNK gluconokinase)
- NPIPB8 (nuclear pore complex interacting protein family member B8)
- MSH5-SAPCD1 (MSH5-SAPCD1 readthrough (NMD candidate))
- PCYT2 (phosphate cytidylyltransferase 2, ethanolamine)
- NSUN6 (NOP2/Sun RNA methyltransferase 6)
- SEC31B (SEC31 homolog B, COPII component)
- TTC32 (tetratricopeptide repeat domain 32)
- ADHFE1 (alcohol dehydrogenase iron containing 1)
- ACOT13 (acyl-CoA thioesterase 13)
- NUDT13 (nudix hydrolase 13)
- MST1 (macrophage stimulating 1)
- CDO1 (cysteine dioxygenase type 1)
- PIPOX (pipecolic acid and sarcosine oxidase)
- POLG2 (DNA polymerase gamma 2, accessory subunit)
- ACBD4 (acyl-CoA binding domain containing 4)
- PPP1R3E (protein phosphatase 1 regulatory subunit 3E)
- FRAT1 (FRAT regulator of Wnt signaling pathway 1)
- DNAH1 (dynein axonemal heavy chain 1)
- SMIM8 (small integral membrane protein 8)
- TMEM170B (transmembrane protein 170B)
- C22orf15 (chromosome 22 open reading frame 15)
- NAA80 (N-alpha-acetyltransferase 80, NatH catalytic subunit)
- PEX11G (peroxisomal biogenesis factor 11 gamma)
- NUDT6 (nudix hydrolase 6)
- KYAT1 (kynurenine aminotransferase 1)
- FUOM (fucose mutarotase)
- HINT2 (histidine triad nucleotide binding protein 2)
- PSTK (phosphoseryl-tRNA kinase)
- HMGCL (3-hydroxy-3-methylglutaryl-CoA lyase)
- MSH5 (mutS homolog 5)
- SPDYE8 (speedy/RINGO cell cycle regulator family member E8)
- FMC1 (formation of mitochondrial complex V assembly factor 1)
- TMEM42 (transmembrane protein 42)
- TCAIM (T cell activation inhibitor, mitochondrial)
- RGS18 (regulator of G protein signaling 18)
- PGBD4 (piggyBac transposable element derived 4)
- KLF15 (KLF transcription factor 15)
- GCDH (glutaryl-CoA dehydrogenase)
- DNHD1 (dynein heavy chain domain 1)
- ARL17B (ARF like GTPase 17B)
- SLC27A5 (solute carrier family 27 member 5)
- TPPP2 (tubulin polymerization promoting protein family member 2)
- QTGAL (queuosine-tRNA galactosyltransferase)
- DCXR (dicarbonyl and L-xylulose reductase)
- FAM228B (family with sequence similarity 228 member B)
- C11orf71 (chromosome 11 open reading frame 71)
- ERMARD (ER membrane associated RNA degradation)
- PXMP2 (peroxisomal membrane protein 2)
- PEAK3 (PEAK family member 3)
- CD160 (CD160 molecule)
- NPIPB6 (nuclear pore complex interacting protein family member B6)
- NUDT7 (nudix hydrolase 7)
- TCEANC2 (transcription elongation factor A N-terminal and central domain containing 2)
- HSPB9 (heat shock protein family B (small) member 9)
- APOC1 (apolipoprotein C1)
- CA5A (carbonic anhydrase 5A)
- CCL16 (C-C motif chemokine ligand 16)
- YPEL1 (yippee like 1)
- NPB (neuropeptide B)
- ZCWPW1 (zinc finger CW-type and PWWP domain containing 1)
- ANKRD13C-DT (ANKRD13C divergent transcript)
- ANKRD24 (ankyrin repeat domain 24)
- GAMT (guanidinoacetate N-methyltransferase)
- TSSK3 (testis specific serine kinase 3)
- ARL17A (ARF like GTPase 17A)
- ABHD1 (abhydrolase domain containing 1)
